GO term: ATP binding
Species: Aspergillus nidulans FGSC A4
Database: Gene Ontology annotations
Description: Binding to ATP, adenosine 5'-triphosphate, a universally important coenzyme and enzyme regulator.
Identifier: GO:0005524
Synonyms: Mg-ATP binding; MgATP binding
Parent terms: is a adenyl ribonucleotide binding; is a purine ribonucleoside triphosphate binding; is a anion binding
Aspect: molecular function
Evidence codes: IBA biological aspect of ancestor; IEA electronic annotation; ISS sequence or structural similarity

Genes annotated directly (4):
- ANIA_02525 (threo-3-hydroxy-L-aspartate ammonia-lyase SRY1): enables, IBA
- ANIA_09092 (uncharacterized protein): enables, IEA; ISS
- cdc123 (cell proliferation protein CDC123): enables, IEA; ISS
- pgkA (phosphoglycerate kinase pgkA): enables, IBA

Genes annotated directly: enables, IEA (485):
acnA, acuF, ade1, adk1, ala1, AN0122, AN10778, AN6010, ANIA_00015, ANIA_00034, ANIA_00046, ANIA_00057, ANIA_00114, ANIA_00119, ANIA_00124, ANIA_00126, ANIA_00133, ANIA_00140, ANIA_00144, ANIA_00225, ANIA_00228, ANIA_00247, ANIA_00259, ANIA_00318, ANIA_00381,
ANIA_00404, ANIA_00428, ANIA_00561, ANIA_00576, ANIA_00587, ANIA_00637, ANIA_00646, ANIA_00673, ANIA_00699, ANIA_00705, ANIA_00771, ANIA_00847, ANIA_00855, ANIA_00858, ANIA_00866, ANIA_00874, ANIA_00894, ANIA_00936, ANIA_00988, ANIA_01024, ANIA_01097, ANIA_01174, ANIA_01176, ANIA_01178, ANIA_01207,
ANIA_01222, ANIA_01237, ANIA_01240, ANIA_01255, ANIA_01296, ANIA_01326, ANIA_01363, ANIA_01366, ANIA_01380, ANIA_01479, ANIA_01485, ANIA_01498, ANIA_01564, ANIA_01591, ANIA_01628, ANIA_01665, ANIA_01708, ANIA_01710, ANIA_01789, ANIA_01851, ANIA_01854, ANIA_01867, ANIA_01883, ANIA_01904, ANIA_01913,
ANIA_01956, ANIA_01961, ANIA_02011, ANIA_02021, ANIA_02087, ANIA_02138, ANIA_02149, ANIA_02150, ANIA_02180, ANIA_02213, ANIA_02255, ANIA_02256, ANIA_02265, ANIA_02269, ANIA_02278, ANIA_02315, ANIA_02373, ANIA_02432, ANIA_02482, ANIA_02491, ANIA_02638, ANIA_02646, ANIA_02731, ANIA_02739, ANIA_02766,
ANIA_02827, ANIA_02918, ANIA_02927, ANIA_02943, ANIA_02963, ANIA_02969, ANIA_02973, ANIA_02998, ANIA_03001, ANIA_03061, ANIA_03065, ANIA_03070, ANIA_03073, ANIA_03098, ANIA_03102, ANIA_03110, ANIA_03117, ANIA_03124, ANIA_03131, ANIA_03134, ANIA_03181, ANIA_03223, ANIA_03247, ANIA_03329, ANIA_03450,
ANIA_03472, ANIA_03499, ANIA_03505, ANIA_03535, ANIA_03556, ANIA_03608, ANIA_03615, ANIA_03626, ANIA_03691, ANIA_03702, ANIA_03721, ANIA_03797, ANIA_03811, ANIA_03824, ANIA_03840, ANIA_03865, ANIA_03946, ANIA_03952, ANIA_03970, ANIA_04032, ANIA_04086, ANIA_04091, ANIA_04187, ANIA_04189, ANIA_04196,
ANIA_04236, ANIA_04255, ANIA_04272, ANIA_04279, ANIA_04322, ANIA_04365, ANIA_04384, ANIA_04412, ANIA_04432, ANIA_04462, ANIA_04483, ANIA_04536, ANIA_04557, ANIA_04563, ANIA_04616, ANIA_04690, ANIA_04706, ANIA_04717, ANIA_04721, ANIA_04723, ANIA_04749, ANIA_04859, ANIA_04883, ANIA_04935, ANIA_04936,
ANIA_04957, ANIA_04980, ANIA_05088, ANIA_05092, ANIA_05144, ANIA_05168, ANIA_05194, ANIA_05211, ANIA_05343, ANIA_05406, ANIA_05483, ANIA_05494, ANIA_05511, ANIA_05514, ANIA_05529, ANIA_05588, ANIA_05617, ANIA_05623, ANIA_05643, ANIA_05662, ANIA_05666, ANIA_05674, ANIA_05676, ANIA_05713, ANIA_05728,
ANIA_05743, ANIA_05757, ANIA_05759, ANIA_05815, ANIA_05817, ANIA_05822, ANIA_05827, ANIA_05839, ANIA_05843, ANIA_05855, ANIA_05899, ANIA_05973, ANIA_05992, ANIA_05999, ANIA_06007, ANIA_06044, ANIA_06069, ANIA_06070, ANIA_06076, ANIA_06085, ANIA_06099, ANIA_06112, ANIA_06126, ANIA_06170, ANIA_06192,
ANIA_06207, ANIA_06232, ANIA_06237, ANIA_06253, ANIA_06263, ANIA_06303, ANIA_06310, ANIA_06316, ANIA_06339, ANIA_06347, ANIA_06363, ANIA_06367, ANIA_06368, ANIA_06369, ANIA_06397, ANIA_06402, ANIA_06436, ANIA_06443, ANIA_06488, ANIA_06508, ANIA_06512, ANIA_06517, ANIA_06526, ANIA_06585, ANIA_06614,
ANIA_06642, ANIA_06707, ANIA_06718, ANIA_06728, ANIA_06758, ANIA_06768, ANIA_06779, ANIA_06875, ANIA_06988, ANIA_07000, ANIA_07029, ANIA_07047, ANIA_07091, ANIA_07103, ANIA_07104, ANIA_07185, ANIA_07246, ANIA_07272, ANIA_07321, ANIA_07361, ANIA_07370, ANIA_07473, ANIA_07479, ANIA_07502, ANIA_07525,
ANIA_07537, ANIA_07538, ANIA_07549, ANIA_07563, ANIA_07572, ANIA_07676, ANIA_07678, ANIA_07695, ANIA_07729, ANIA_07737, ANIA_07839, ANIA_07879, ANIA_07986, ANIA_07994, ANIA_07995, ANIA_08021, ANIA_08064, ANIA_08150, ANIA_08153, ANIA_08190, ANIA_08201, ANIA_08203, ANIA_08213, ANIA_08219, ANIA_08224,
ANIA_08261, ANIA_08344, ANIA_08751, ANIA_08800, ANIA_08812, ANIA_08813, ANIA_08827, ANIA_08830, ANIA_08836, ANIA_08843, ANIA_08862, ANIA_08864, ANIA_08867, ANIA_08892, ANIA_08941, ANIA_08957, ANIA_09024, ANIA_09157, ANIA_09302, ANIA_09342, ANIA_09344, ANIA_09436, ANIA_09445, ANIA_09446, ANIA_09461,
ANIA_10019, ANIA_10043, ANIA_10082, ANIA_10145, ANIA_10170, ANIA_10188, ANIA_10191, ANIA_10193, ANIA_10194, ANIA_10195, ANIA_10202, ANIA_10284, ANIA_10325, ANIA_10353, ANIA_10367, ANIA_10393, ANIA_10462, ANIA_10472, ANIA_10475, ANIA_10497, ANIA_10515, ANIA_10621, ANIA_10656, ANIA_10677, ANIA_10707,
ANIA_10731, ANIA_10757, ANIA_10794, ANIA_10800, ANIA_10819, ANIA_10824, ANIA_10844, ANIA_10869, ANIA_10895, ANIA_10917, ANIA_10937, ANIA_10949, ANIA_10982, ANIA_11009, ANIA_11032, ANIA_11040, ANIA_11110, ANIA_11125, ANIA_11227, aromA, atg1, atm1, atrA, atrB, atrC,
atrD, atrF, bck1, bimC, bioDA, bipA, bud32, cbk1, cdc48, cfd1, chl1, clp1, cmkA, cpcC, csmA, csmB, ctf18, ctpA, dbp10, dbp2, dbp3, dbp4, dbp5, dbp7, dbp8,
dbp9, dcl2, ded1, dhh1, dps1, drs1, erdS, erg12, erg8, fal1, get3, gua1, has1, hmt1, hsp60, hsp70, hsp78, hsp88, hxkA, imeB, ino80, ireA, kfsA, kin1, kin28,
kipA, kipB, klpA, lamA, mak5, mdr2, mph1, mpkB, mpkC, mrh4, msh3, myoA, nbp35, nimA, nimX, nudA, pan3, pbsA, pex1, pex6, pif1, pim1, pkaA, pkcA, plkA,
pmcA, pmcB, pmcC, pmr1, prp28, prp5, ptkA, pyrABCN, rad5, rok1, rpt1, rpt3, rpt4, rrp3, rvb1, rvb2, sakA, sC, schA, sD, sepH, smc4, snf4, spb4, sskB,
ssn3, ste20, ste7, sub2, sudA, swr1, tif1, uncA, uncB, ura6

Genes annotated directly: enables, IBA; IEA (16):
ANIA_00349, ANIA_00948, ANIA_01014, ANIA_01256, ANIA_01523, ANIA_02210, ANIA_04315, ANIA_04380, ANIA_06651, ANIA_06700, ANIA_08014, ANIA_08860, ANIA_10626, hsp90, lig4, pxa1
